limbic
Homo sapiens, Harmonizome dataset GeneRIF Biological Term Annotations

Set type: biological term
Association: gene-biological term associations from literature-supported statements describing functions of genes
Measurement: association by literature curation

Genes (28):
APOE, BDNF, BRSK2, CLN3, COMT, DRD2, FGFR2, FKBP5, FMR1, HRH1, HTR1A, HTR1B, HTR2C, HTT, LGI1, LRRK2, MAOA, MAPT, MMP1, MMP3, NR3C2, PCDH19, PINK1, PLCG1, RELN,
SH2D1A, SLC6A4, SNCA
